GO term: (2S)-2-aminobutanoate:2-oxoglutarate transaminase activity
Species: Canis lupus familiaris
Database: Gene Ontology annotations
Description: Catalysis of the reaction: (2S)-2-aminobutanoate + 2-oxoglutarate = 2-oxobutanoate + L-glutamate.
Identifier: GO:0120554
Synonyms: 2-aminobutanoate transaminase activity
Parent terms: is a transaminase activity
Aspect: molecular function
Evidence codes: IEA electronic annotation

Genes annotated directly (1):
- GOT1 (glutamic-oxaloacetic transaminase 1): enables, IEA
